# regulation of membrane depolarization during action potential

Organism: Rattus norvegicus
Source: Gene Ontology annotations
Aspect: biological process
Evidence codes: IMP mutant phenotype; ISO sequence orthology

Any process that modulates the rate, frequency or extent of membrane depolarization during an action potential. Membrane depolarization is the process in which membrane potential changes in the depolarizing direction from the resting potential.

Genes annotated directly (2):
- Clcn2 (chloride voltage-gated channel 2): involved in, IMP PMID:8816717
- Ptpn3 (protein tyrosine phosphatase, non-receptor type 3): involved in, ISO

Further genes annotated to more specific terms (5):
- Cav3 (caveolin 3)
- Ank3 (ankyrin 3)
- Slmap (sarcolemma associated protein)
- Rangrf (RAN guanine nucleotide release factor)
- Gja5 (gap junction protein, alpha 5)

Identifier: GO:0098902
Parent terms: is a regulation of membrane depolarization
Regulates: regulates membrane depolarization during action potential
Child terms with annotated genes: regulation of membrane depolarization during cardiac muscle cell action potential (5)
